Organism: Escherichia coli K-12
Source: Gene Ontology annotations
Aspect: biological process
Evidence codes: IDA direct assay; IMP mutant phenotype; RCA reviewed computational analysis

Genes annotated directly (5):
- epmB (lysine 2,3-aminomutase): acts upstream of or within, RCA PMID:20070887
- epmC (EF-P-Lys34 hydroxylase): involved in, IDA PMID:22706199
- epmA (EF-P-lysine lysyltransferase): acts upstream of or within, RCA PMID:20070887
- roxA (50S ribosomal protein L16-arginine 3-hydroxylase): acts upstream of or within, IMP PMID:23103944
- iap (alkaline phosphatase isozyme conversion protein): acts upstream of or within, IMP PMID:337967

Further genes annotated to more specific terms (3):
rimK, acs, elaD

GO term: post-translational protein modification
The process of covalently altering one or more amino acids in a protein after the protein has been completely translated and released from the ribosome.
Identifier: GO:0043687
Synonyms: post-translational amino acid modification; post-translational modification; posttranslational amino acid modification; posttranslational modification; posttranslational protein modification; PTM
Parent terms: is a protein modification process
Child terms with annotated genes: C-terminal protein amino acid modification (1); post-translational protein acetylation (1); protein modification by small protein conjugation or removal (1)
